# molybdenum cofactor sulfurtransferase activity

Organism: Bos taurus
Source: Gene Ontology annotations
Aspect: molecular function
Evidence codes: IBA biological aspect of ancestor; IEA electronic annotation; IMP mutant phenotype

Catalysis of the reaction: AH2 + L-cysteine + Mo-molybdopterin = A + H2O + L-alanine + thio-Mo-molybdopterin.

Genes annotated directly (1):
- MOCOS (molybdenum cofactor sulfurase): enables, IMP PMID:10801779; IEA; IBA

Identifier: GO:0008265
Synonyms: Mo-molybdopterin cofactor sulfurase activity; Mo-molybdopterin cofactor sulphurase activity; molybdopterin cofactor sulfurase activity; molybdopterin synthase sulfurylase activity
Parent terms: is a sulfurtransferase activity
